Organism: Homo sapiens
Source: Enrichr library CellMarker Augmented 2021
Set type: marker genes of a cell type
Resource: http://biocc.hrbmu.edu.cn/CellMarker/

Genes (100):
- MYO1G (myosin IG)
- FGL2 (fibrinogen like 2)
- TNFSF8 (TNF superfamily member 8)
- SAMSN1 (SAM domain, SH3 domain and nuclear localization signals 1)
- TIPE2 (TNF alpha induced protein 8 like 2)
- CTSS (cathepsin S)
- LY86 (lymphocyte antigen 86)
- GIMAP1 (GTPase, IMAP family member 1)
- CD86 (CD86 molecule)
- PSTPIP1 (proline-serine-threonine phosphatase interacting protein 1)
- FCER1G (Fc epsilon receptor Ig)
- HAVCR2 (hepatitis A virus cellular receptor 2)
- CD5 (CD5 molecule)
- PRF1 (perforin 1)
- TRAC (T cell receptor alpha constant)
- AOAH (acyloxyacyl hydrolase)
- CD2 (CD2 molecule)
- DOK2 (docking protein 2)
- RNASE6 (ribonuclease A family member 6)
- ARHGAP30 (Rho GTPase activating protein 30)
- RASAL3 (RAS protein activator like 3)
- HCST (hematopoietic cell signal transducer)
- MYO1F (myosin IF)
- TNFRSF1B (TNF receptor superfamily member 1B)
- BIN2 (bridging integrator 2)
- ALOX5AP (arachidonate 5-lipoxygenase activating protein)
- PTPN7 (protein tyrosine phosphatase non-receptor type 7)
- PARVG (parvin gamma)
- LILRB2 (leukocyte immunoglobulin like receptor B2)
- TRAF3IP3 (TRAF3 interacting protein 3)
- GZMB (granzyme B)
- NKG7 (natural killer cell granule protein 7)
- C1orf162 (chromosome 1 open reading frame 162)
- HCLS1 (hematopoietic cell-specific Lyn substrate 1)
- CD300A (CD300a molecule)
- PTPRC (protein tyrosine phosphatase receptor type C)
- CCL4 (C-C motif chemokine ligand 4)
- LCP2 (lymphocyte cytosolic protein 2)
- IKZF1 (IKAROS family zinc finger 1)
- SASH3 (SAM and SH3 domain containing 3)
- GIMAP5 (GTPase, IMAP family member 5)
- GIMAP8 (GTPase, IMAP family member 8)
- CD48 (CD48 molecule)
- CST7 (cystatin F)
- DPEP2 (dipeptidase 2)
- GIMAP4 (GTPase, IMAP family member 4)
- OSM (oncostatin M)
- ARHGAP25 (Rho GTPase activating protein 25)
- LST1 (leukocyte specific transcript 1)
- GPR65 (G protein-coupled receptor 65)
- GIMAP7 (GTPase, IMAP family member 7)
- CCR2 (C-C motif chemokine receptor 2)
- SLAMF1 (signaling lymphocytic activation molecule family member 1)
- LAIR1 (leukocyte associated immunoglobulin like receptor 1)
- SELPLG (selectin P ligand)
- CYTIP (cytohesin 1 interacting protein)
- CD40LG (CD40 ligand)
- GBP5 (guanylate binding protein 5)
- GPR171 (G protein-coupled receptor 171)
- TYROBP (transmembrane immune signaling adaptor TYROBP)
- CD37 (CD37 molecule)
- CD84 (CD84 molecule)
- ITGB2 (integrin subunit beta 2)
- GMFG (glia maturation factor gamma)
- LAPTM5 (lysosomal protein transmembrane 5)
- NCF1 (neutrophil cytosolic factor 1)
- MPEG1 (macrophage expressed 1)
- CD4 (CD4 molecule)
- SNX20 (sorting nexin 20)
- FGR (FGR proto-oncogene, Src family tyrosine kinase)
- CD53 (CD53 molecule)
- GIMAP6 (GTPase, IMAP family member 6)
- SIGLEC9 (sialic acid binding Ig like lectin 9)
- IL2RG (interleukin 2 receptor subunit gamma)
- CCR5 (C-C motif chemokine receptor 5)
- NCKAP1L (NCK associated protein 1 like)
- ITGAX (integrin subunit alpha X)
- EVI2B (ecotropic viral integration site 2B)
- SLA (Src like adaptor)
- IL10RA (interleukin 10 receptor subunit alpha)
- GPR183 (G protein-coupled receptor 183)
- CD3E (CD3 epsilon subunit of T-cell receptor complex)
- PIK3R5 (phosphoinositide-3-kinase regulatory subunit 5)
- JAML (junction adhesion molecule like)
- IL16 (interleukin 16)
- NCF4 (neutrophil cytosolic factor 4)
- AIF1 (allograft inflammatory factor 1)
- PLEK (pleckstrin)
- SLAMF6 (SLAM family member 6)
- IL12RB1 (interleukin 12 receptor subunit beta 1)
- CD52 (CD52 molecule)
- NCF1B (neutrophil cytosolic factor 1B (pseudogene))
- CYTH4 (cytohesin 4)
- IL2RA (interleukin 2 receptor subunit alpha)
- TAGAP (T cell activation RhoGTPase activating protein)
- ARHGAP9 (Rho GTPase activating protein 9)
- WAS (WASP actin nucleation promoting factor)
- LSP1 (lymphocyte specific protein 1)
- ICOS (inducible T cell costimulator)
- ITGAL (integrin subunit alpha L)

Gene list: Regulatory T (Treg) cell:Brain
